# phosphatidylinositol biosynthetic process

Organism: Sus scrofa
Source: Gene Ontology annotations
Aspect: biological process
Evidence codes: IBA biological aspect of ancestor; IEA electronic annotation

The chemical reactions and pathways resulting in the formation of phosphatidylinositol, any glycophospholipid in which the sn-glycerol 3-phosphate residue is esterified to the 1-hydroxyl group of 1D-myo-inositol.

Genes annotated directly (3):
- VAC14 (VAC14 component of PIKFYVE complex): involved in, IEA; IBA
- IMPA1 (inositol monophosphatase 1): involved in, IBA; IEA
- MBOAT7 (membrane bound O-acyltransferase domain containing 7): involved in, IBA; IEA

Genes annotated directly: involved in, IEA (6):
CDIPT, I3LAC4, MTMR3, MTMR4, PI4K2A, PLCG2

Identifier: GO:0006661
Synonyms: phosphatidylinositol anabolism; phosphatidylinositol biosynthesis; phosphatidylinositol formation; phosphatidylinositol synthesis; phosphoinositide biosynthesis; phosphoinositide biosynthetic process
Parent terms: is a glycerophospholipid biosynthetic process; is a phosphatidylinositol metabolic process
